# bladder disease

Organism: Rattus norvegicus
Source: Rat Genome Database disease ontology annotations
Further genes annotated only to more specific terms: 4829
Evidence codes: IEP expression pattern; ISO sequence orthology

A urinary system disease that is located in the bladder.

Genes annotated directly (11):
- Chrm3 (cholinergic receptor, muscarinic 3): ISO PMID:17922784; ISO from CTD PMID:22077972
- Fgf2 (fibroblast growth factor 2): IEP PMID:17763394
- Ins2 (insulin 2): ISO from CTD PMID:2055425
- Ngf (nerve growth factor): ISO PMID:15448108
- Rassf1 (Ras association domain family member 1): ISO from CTD PMID:23527093
- Rgs2 (regulator of G-protein signaling 2): treatment, IEP PMID:19689474
- Rgs3 (regulator of G-protein signaling 3): treatment, IEP PMID:19689474
- Rgs4 (regulator of G-protein signaling 4): treatment, IEP PMID:19689474
- Slc18a3 (solute carrier family 18 member A3): IEP PMID:17229408
- Timp3 (TIMP metallopeptidase inhibitor 3): ISO from CTD PMID:23527093
- Vip (vasoactive intestinal peptide): ISO from CTD PMID:18299998

Identifier: DOID:365
Synonyms: bladder diseases; urinary bladder disease; urinary bladder diseases
Parent terms: is a urinary system disease
Child terms with annotated genes: overactive bladder syndrome (13); bladder exstrophy (3); congenital megabladder (1); bladder diverticulum (4); bladder calculus (1); neurogenic bladder (17); urinary schistosomiasis (4); bladder neck obstruction (16); cystitis (57); female stress incontinence (1); Diabetic Cystopathy (3); Cystocele (3); Urinary Bladder Reperfusion Injury (1); Urinary Bladder Neoplasm (4704); cystinuria (6); vesicoureteral reflux (104)
